# Sacral Agenesis

Organism: Homo sapiens
Source: Enrichr library GeDiPNet 2023
Set type: genes associated with a disease
Resource: http://gedipnet.bicnirrh.res.in/

Genes (12):
CCL2, FANCB, FUZ, GDF6, HAAO, PCSK5, PTH1R, RYR1, TBXT, VANGL1, VANGL2, ZIC3
